Pathway: Serotonin receptors
Species: Rattus norvegicus
Database: Reactome, Enrichment Map gene sets
Identifier: R-RNO-390666.1
Note: members projected from human orthologs

Genes (11):
Htr1a Htr1b Htr1d Htr1f Htr2a Htr2b Htr2c Htr4 Htr5a Htr6 Htr7
